Organism: Caenorhabditis elegans
Source: WormEnrichr library GO Molecular Function AutoRIF
Set type: genes linked to the term through PubMed papers that mention both

Genes (15):
age-1 daf-2 acn-1 rict-1 cox-4 daf-16 sir-2.1 hsf-1 isp-1 nhr-49 mev-1 gpd-3 acs-2 icl-1 cox-5A

Gene list: ubiquinol-cytochrome-c reductase activity (GO:0008121)
